GO term: positive regulation of supramolecular fiber organization
Species: Sus scrofa
Database: Gene Ontology annotations
Description: Any process that activates or increases the frequency, rate or extent of supramolecular fiber organization.
Identifier: GO:1902905
Parent terms: is a positive regulation of cellular component organization; is a regulation of supramolecular fiber organization
Regulates: positively regulates supramolecular fiber organization
Child terms with annotated genes: positive regulation of actin filament depolymerization (8); positive regulation of actin filament polymerization (31); positive regulation of microtubule polymerization (16); positive regulation of microtubule depolymerization (3); positive regulation of actin filament bundle assembly (35); positive regulation of actin nucleation (10); positive regulation of sarcomere organization (3); positive regulation of amyloid fibril formation (3)
Aspect: biological process
Evidence codes: IEA electronic annotation

Genes annotated directly (2):
- FCHSD1 (FCH and double SH3 domains 1): involved in, IEA
- FCHSD2 (FCH and double SH3 domains 2): involved in, IEA

Further genes annotated to more specific terms (98):
EPHA1, LOC102159063, SORBS3, WHAMM, GPR65, CDC42EP1, BAG4, NRP1, ALOX15, LIMK1, SNX9, BAIAP2L1, PDXP, GIT1, LMOD1, CRACD, NCKAP1, CDC42EP5, USP8, ARHGEF10L, RHOA, PSEN1, A0A287AXW5, C1H15orf62, LIMCH1,
STMN2, TESK1, ARHGEF10, ABL1, PPM1F, KATNB1, CLIP1, CCN2, HSPA1B, TGFB3, PPM1E, SPAST, CDC42EP4, PRKCE, TGFBR1, SCIN, FHOD1, SKA1, FES, VIL1, CSF3, PLEK, LOC110256054, RAPGEF3, MECP2,
WASF3, CDK5RAP2, DRG1, DCTN1, SYNPO2L, FER, WASF2, CKAP5, EDN1, APP, CYFIP1, F2RL1, ANKRD53, NUMA1, WASF1, MTSS1, LIMA1, SYNPO2, NCK1, PFN2, CFL2, LMOD2, BMP10, ARF6, CDC42EP3,
SLAIN2, PROX1, CCL26, PTK2B, AKAP9, DSTN, RGCC, NF2, BAIAP2L2, SLAIN1, CCDC88A, CCL11, CTTN, NCK2, VASP, CDC42EP2, CDC42, PFN1, HSPA1A, FERMT2, EVL, BRK1, CARMIL1
